microRNA set: muscle cell cellular homeostasis (GO:0046716)
Species: Homo sapiens
Database: miEAA, GO Annotations indirect mature

microRNAs (305):
hsa-miR-363-5p, hsa-miR-378a-3p, hsa-miR-510-3p, hsa-miR-520g-3p, hsa-miR-7515, hsa-miR-6843-3p, hsa-miR-6829-3p, hsa-miR-6516-5p, hsa-miR-150-5p, hsa-miR-101-3p, hsa-miR-4768-3p, hsa-miR-7154-3p, hsa-miR-4722-3p, hsa-miR-676-5p, hsa-miR-1-3p, hsa-miR-4684-5p, hsa-miR-4739, hsa-miR-3934-5p, hsa-miR-4727-5p, hsa-miR-5571-5p, hsa-miR-8058, hsa-miR-3160-3p, hsa-miR-4687-5p, hsa-miR-1915-3p, hsa-miR-324-5p,
hsa-miR-374c-3p, hsa-miR-3179, hsa-miR-1262, hsa-miR-4787-5p, hsa-miR-21-5p, hsa-miR-6869-5p, hsa-miR-627-3p, hsa-miR-513a-5p, hsa-miR-511-3p, hsa-miR-619-5p, hsa-miR-4534, hsa-miR-6511b-3p, hsa-miR-6864-5p, hsa-miR-5010-3p, hsa-miR-6876-5p, hsa-miR-6890-3p, hsa-miR-6871-3p, hsa-miR-668-5p, hsa-miR-493-3p, hsa-miR-4433a-3p, hsa-miR-103a-2-5p, hsa-miR-3615, hsa-miR-7107-5p, hsa-miR-4481, hsa-miR-30b-3p,
hsa-miR-4455, hsa-miR-6881-3p, hsa-miR-6791-3p, hsa-miR-208b-5p, hsa-miR-6738-3p, hsa-miR-764, hsa-miR-6731-5p, hsa-miR-622, hsa-miR-324-3p, hsa-miR-6893-5p, hsa-miR-3126-5p, hsa-miR-6130, hsa-miR-4284, hsa-miR-1273h-5p, hsa-miR-6807-5p, hsa-miR-1304-3p, hsa-miR-7114-5p, hsa-miR-1470, hsa-miR-1244, hsa-miR-5001-3p, hsa-miR-6793-3p, hsa-miR-7847-3p, hsa-miR-155-5p, hsa-miR-92b-3p, hsa-miR-34a-5p,
hsa-miR-3145-5p, hsa-miR-645, hsa-miR-940, hsa-miR-9-5p, hsa-miR-23b-3p, hsa-miR-454-5p, hsa-miR-335-5p, hsa-miR-3925-3p, hsa-miR-3689c, hsa-miR-6794-5p, hsa-miR-1827, hsa-miR-574-5p, hsa-miR-4716-3p, hsa-miR-877-5p, hsa-miR-129-2-3p, hsa-miR-6127, hsa-miR-892a, hsa-miR-196b-5p, hsa-miR-665, hsa-miR-3663-5p, hsa-miR-151b, hsa-miR-512-5p, hsa-miR-6778-5p, hsa-miR-4695-5p, hsa-miR-485-5p,
hsa-miR-6870-5p, hsa-miR-3689b-3p, hsa-miR-6779-5p, hsa-miR-6780a-5p, hsa-miR-8082, hsa-miR-122-5p, hsa-miR-3157-5p, hsa-miR-615-3p, hsa-miR-4510, hsa-miR-6883-5p, hsa-miR-3943, hsa-miR-200b-5p, hsa-miR-498-5p, hsa-miR-6861-5p, hsa-miR-661, hsa-miR-544a, hsa-miR-7977, hsa-miR-7106-5p, hsa-miR-1251-5p, hsa-miR-483-3p, hsa-miR-3667-3p, hsa-miR-6850-3p, hsa-miR-377-3p, hsa-miR-4318, hsa-miR-6779-3p,
hsa-miR-708-5p, hsa-miR-5089-5p, hsa-miR-4728-3p, hsa-miR-6751-3p, hsa-miR-6745, hsa-miR-3689a-3p, hsa-miR-149-3p, hsa-miR-455-3p, hsa-miR-2682-3p, hsa-miR-18a-3p, hsa-miR-935, hsa-miR-221-3p, hsa-miR-7111-5p, hsa-miR-6165, hsa-miR-4290, hsa-miR-2276-5p, hsa-miR-6880-5p, hsa-miR-3185, hsa-miR-6804-3p, hsa-miR-147a, hsa-miR-6747-3p, hsa-miR-4319, hsa-miR-4692, hsa-miR-640, hsa-miR-18a-5p,
hsa-miR-4476, hsa-miR-4738-3p, hsa-miR-942-5p, hsa-miR-1976, hsa-let-7b-5p, hsa-miR-4443, hsa-miR-6777-3p, hsa-miR-642a-5p, hsa-miR-5682, hsa-miR-3175, hsa-miR-297, hsa-miR-6736-5p, hsa-miR-4640-3p, hsa-miR-1301-3p, hsa-miR-6069, hsa-miR-1294, hsa-miR-320a-3p, hsa-miR-4446-5p, hsa-miR-3915, hsa-miR-6506-5p, hsa-miR-8085, hsa-miR-6781-3p, hsa-miR-92a-3p, hsa-miR-9-3p, hsa-miR-5193,
hsa-miR-4524a-3p, hsa-miR-5009-5p, hsa-miR-4728-5p, hsa-miR-6875-5p, hsa-miR-5690, hsa-miR-200a-5p, hsa-miR-1250-3p, hsa-miR-4756-5p, hsa-miR-4797-5p, hsa-miR-653-5p, hsa-miR-1227-3p, hsa-miR-31-5p, hsa-miR-16-5p, hsa-miR-6845-3p, hsa-miR-6785-5p, hsa-miR-6802-3p, hsa-miR-28-5p, hsa-miR-1233-5p, hsa-miR-200a-3p, hsa-miR-6511a-3p, hsa-miR-4279, hsa-miR-877-3p, hsa-miR-6840-3p, hsa-miR-4703-3p, hsa-miR-2052,
hsa-miR-1199-5p, hsa-miR-6499-3p, hsa-miR-6720-3p, hsa-miR-5007-5p, hsa-miR-1321, hsa-miR-27a-3p, hsa-miR-4701-3p, hsa-miR-129-1-3p, hsa-miR-206, hsa-miR-4691-3p, hsa-miR-3074-5p, hsa-miR-4514, hsa-miR-3622b-5p, hsa-miR-873-5p, hsa-miR-520h, hsa-miR-27b-3p, hsa-miR-3928-3p, hsa-miR-1234-3p, hsa-miR-19b-1-5p, hsa-miR-6808-5p, hsa-miR-510-5p, hsa-miR-5698, hsa-miR-4468, hsa-miR-1281, hsa-miR-223-5p,
hsa-miR-6848-3p, hsa-miR-24-3p, hsa-miR-6884-5p, hsa-miR-7110-3p, hsa-miR-3139, hsa-miR-3622a-3p, hsa-miR-331-3p, hsa-miR-125a-5p, hsa-miR-484, hsa-miR-4639-3p, hsa-miR-4302, hsa-miR-4519, hsa-miR-1179, hsa-miR-483-5p, hsa-miR-378a-5p, hsa-miR-6867-5p, hsa-miR-4726-3p, hsa-miR-542-3p, hsa-miR-151a-5p, hsa-miR-6892-3p, hsa-miR-3612, hsa-miR-3664-3p, hsa-miR-4723-5p, hsa-miR-1260b, hsa-miR-6805-5p,
hsa-miR-585-5p, hsa-miR-6727-3p, hsa-miR-561-3p, hsa-miR-6129, hsa-miR-193b-5p, hsa-miR-505-5p, hsa-miR-6133, hsa-miR-6818-5p, hsa-miR-508-5p, hsa-miR-6862-3p, hsa-miR-186-3p, hsa-miR-4485-5p, hsa-miR-19b-2-5p, hsa-miR-8068, hsa-miR-2113, hsa-miR-4252, hsa-miR-650, hsa-miR-125b-5p, hsa-miR-3134, hsa-miR-4745-5p, hsa-miR-6790-3p, hsa-miR-554, hsa-miR-6834-5p, hsa-miR-6728-3p, hsa-miR-6515-3p,
hsa-miR-6734-3p, hsa-miR-3929, hsa-miR-4316, hsa-miR-552-3p, hsa-miR-6821-3p, hsa-miR-1229-3p, hsa-miR-143-3p, hsa-miR-3973, hsa-miR-4478, hsa-miR-4693-5p, hsa-miR-3622b-3p, hsa-miR-197-3p, hsa-miR-1225-3p, hsa-miR-6764-5p, hsa-miR-6799-5p, hsa-miR-19a-5p, hsa-miR-7160-5p, hsa-miR-4772-3p, hsa-miR-567, hsa-miR-6812-3p, hsa-miR-153-5p, hsa-miR-125a-3p, hsa-miR-433-3p, hsa-miR-6794-3p, hsa-miR-6776-5p,
hsa-miR-517-5p, hsa-miR-26b-5p, hsa-miR-6131, hsa-miR-6784-3p, hsa-miR-6836-3p
